# Familial renal glucosuria ORPHA:69076

Organism: Homo sapiens
Source: Enrichr library Orphanet Augmented 2021
Set type: genes associated with a disease
Resource: http://www.orphadata.org/

Genes (101):
- AL928654
- ALG3 (ALG3 alpha-1,3- mannosyltransferase)
- ALKBH7 (alkB homolog 7, RNA demethylase)
- ANTKMT (adenine nucleotide translocase lysine methyltransferase)
- APRT (adenine phosphoribosyltransferase)
- ATP5F1D (ATP synthase F1 subunit delta)
- B3GNT4 (UDP-GlcNAc:betaGal beta-1,3-N-acetylglucosaminyltransferase 4)
- BCRP3 (BCR pseudogene 3)
- BLOC1S4 (biogenesis of lysosomal organelles complex 1 subunit 4)
- BRICD5 (BRICHOS domain containing 5)
- C1orf35 (chromosome 1 open reading frame 35)
- C1orf56 (chromosome 1 open reading frame 56)
- C8orf82 (chromosome 8 open reading frame 82)
- CAPN12 (calpain 12)
- CCDC74BP1 (coiled-coil domain containing 74B pseudogene 1)
- CHCHD5 (coiled-coil-helix-coiled-coil-helix domain containing 5)
- CIMIP2A (ciliary microtubule inner protein 2A)
- CISD3 (CDGSH iron sulfur domain 3)
- CNTD1 (cyclin N-terminal domain containing 1)
- COMTD1 (catechol-O-methyltransferase domain containing 1)
- CTU1 (cytosolic thiouridylase subunit 1)
- CUTA (cutA divalent cation tolerance homolog)
- DALRD3 (DALR anticodon binding domain containing 3)
- DDTL (D-dopachrome tautomerase like)
- DEGS2 (delta 4-desaturase, sphingolipid 2)
- DGAT1 (diacylglycerol O-acyltransferase 1)
- DNLZ (DNL-type zinc finger)
- DNPH1 (2'-deoxynucleoside 5'-phosphate N-hydrolase 1)
- DPM3 (dolichyl-phosphate mannosyltransferase subunit 3, regulatory)
- ECI1 (enoyl-CoA delta isomerase 1)
- FAAP20 (FA core complex associated protein 20)
- FAM174C (family with sequence similarity 174 member C)
- FBXL15 (F-box and leucine rich repeat protein 15)
- FOXH1 (forkhead box H1)
- FSCN3 (fascin actin-bundling protein 3)
- GADD45GIP1 (GADD45G interacting protein 1)
- GFER (growth factor, augmenter of liver regeneration)
- GNB1L (G protein subunit beta 1 like)
- GRIN3B (glutamate ionotropic receptor NMDA type subunit 3B)
- HDDC3 (HD domain containing 3)
- JMJD8 (jumonji domain containing 8)
- LENG9 (leukocyte receptor cluster member 9)
- LSMEM2 (leucine rich single-pass membrane protein 2)
- MCRIP2 (MAPK regulated corepressor interacting protein 2)
- MMACHC (metabolism of cobalamin associated C)
- MRPL52 (mitochondrial ribosomal protein L52)
- MRPL57 (mitochondrial ribosomal protein L57)
- MXD3 (MAX dimerization protein 3)
- MZT2A (mitotic spindle organizing protein 2A)
- MZT2B (mitotic spindle organizing protein 2B)
- NACA4P (NACA family member 4, pseudogene)
- NDUFA3 (NADH:ubiquinone oxidoreductase subunit A3)
- NELFA (negative elongation factor complex member A)
- NICOL1 (NELL2 interacting cell ontogeny regulator 1)
- NME3 (NME/NM23 nucleoside diphosphate kinase 3)
- NSUN5 (NOP2/Sun RNA methyltransferase 5)
- NSUN5P2 (NSUN5 pseudogene 2)
- NUDT17 (nudix hydrolase 17)
- NUDT22 (nudix hydrolase 22)
- OCEL1 (occludin/ELL domain containing 1)
- P2RY11 (purinergic receptor P2Y11)
- PHKG2 (phosphorylase kinase catalytic subunit gamma 2)
- PPP1R35 (protein phosphatase 1 regulatory subunit 35)
- PRICKLE4 (prickle planar cell polarity protein 4)
- PSPN (persephin)
- PTCD1 (pentatricopeptide repeat domain 1)
- PTGDR2 (prostaglandin D2 receptor 2)
- RAD9A (RAD9 checkpoint clamp component A)
- RNASEH2C (ribonuclease H2 subunit C)
- RNF126 (ring finger protein 126)
- RPL13 (ribosomal protein L13)
- RPL13AP3 (ribosomal protein L13a pseudogene 3)
- RPL28 (ribosomal protein L28)
- RPL36 (ribosomal protein L36)
- RPLP1 (ribosomal protein lateral stalk subunit P1)
- RPP21 (ribonuclease P subunit p21)
- RPS15 (ribosomal protein S15)
- RPS19 (ribosomal protein S19)
- RPS28 (ribosomal protein S28)
- SAC3D1 (SAC3 domain containing 1)
- SLC39A4 (solute carrier family 39 member 4)
- SLC5A2 (solute carrier family 5 member 2)
- SNX22 (sorting nexin 22)
- SPOUT1 (SPOUT domain containing methyltransferase 1)
- TAF10 (TATA-box binding protein associated factor 10)
- THAP3 (THAP domain containing 3)
- THAP7 (THAP domain containing 7)
- TKFC (triokinase and FMN cyclase)
- TMEM161A (transmembrane protein 161A)
- TMEM191C (transmembrane protein 191C)
- TMEM223 (transmembrane protein 223)
- TRAPPC5 (trafficking protein particle complex subunit 5)
- TREX2 (three prime repair exonuclease 2)
- UQCC3 (ubiquinol-cytochrome c reductase complex assembly factor 3)
- WDR83 (WD repeat domain 83)
- YDJC (YdjC chitooligosaccharide deacetylase homolog)
- YIPF2 (Yip1 domain family member 2)
- ZDHHC24 (zDHHC palmitoyltransferase 24)
- ZFPM1 (zinc finger protein, FOG family member 1)
- ZNF414 (zinc finger protein 414)
- ZNF764 (zinc finger protein 764)
